GO term: methenyltetrahydrofolate cyclohydrolase activity
Species: Xenopus tropicalis
Database: Gene Ontology annotations
Description: Catalysis of the reaction: 5,10-methenyltetrahydrofolate + H2O = 10-formyltetrahydrofolate.
Identifier: GO:0004477
Synonyms: 5,10-methenyl-THF cyclohydrolase activity
Parent terms: is a cyclohydrolase activity
Aspect: molecular function
Evidence codes: IBA biological aspect of ancestor; IEA electronic annotation

Genes annotated directly (3):
- mthfd1 (methylenetetrahydrofolate dehydrogenase (NADP+ dependent) 1, methenyltetrahydrofolate cyclohydrolase, formyltetrahydrofolate synthetase): enables, IEA; IBA
- mthfd2 (methylenetetrahydrofolate dehydrogenase (NADP+ dependent) 2, methenyltetrahydrofolate cyclohydrolase): enables, IEA; IBA
- mthfd2l (methylenetetrahydrofolate dehydrogenase (NADP+ dependent) 2 like): enables, IEA; IBA
